# DMTF1 (cyclin D binding myb like transcription factor 1)

Organism: Homo sapiens
Source: ChEA3 tissue library, all tissues
Content: genes co-expressed with the factor in samples of this tissue

Co-expressed genes (300):
ELAPOR2, ABCB1, TMEM243, MTCO1P19, DBF4, ZNF644, GBP3, MBD5, REV3L, TPP2, SMG1, NSD3, AC092835.2, RPAP2, TRIP11, ENSAP2, ZNF207, TIGD1, RBM39, NKTR, PCM1, TRA2B, RP3-509I19.1, CD96, HELZ,
NAA16, CCNT2, MPHOSPH9, ARV1, MACF1, BLOC1S6, OGT, INTU, ASTN2, MIPOL1, CPSF6, DDX5, SMG1P1, DDX17, RBBP6, LHX4, ATM, GGA2, ZNF621, RIF1, SF3B1, SETD2, CHD2, CLN5, MDM4,
FAM228B, NPIPB3, ATP9B, VPS13C, PIKFYVE, GOLGA8B, BIRC6, OGA, SLC25A36, DHODH, POGZ, ANKRD36, FRK, FSIP2, ZNF519, DDHD1, BDP1, FAM241A, ODF2L, KMT2C, FRYL, ZNF451, ZNF280D, PCF11, LCP2,
DCP2, HERC1, ZNF292, XRCC2, CREB1, VPS13B, NIN, STK4, N4BP2L2, FUBP1, KIAA1328, MYCBP2, B4GALNT2, CEP350, CHD7, WASHC4, ANKRD10, KMT2A, RALGAPA1, SPATA31G1, ARID1B, ZNF37A, NOPCHAP1, EYS, SRSF10,
EPC1, RTTN, AASS, SHPRH, MMS22L, MGA, GPATCH2L, SYNE2, WASH5P, KDM3A, SMG1P3, CEP135, C1GALT1, PJA2, ZNF117, CCDC14, ZNF587, ZNF84, SRGAP2B, GRIA2, TOP2B, SP3, PIK3CA, MYSM1, RP11-646I6.3,
ASB3, DNAJC10, BLTP1, SACM1L, ZNF93, USP24, ZC3H11A, RBM5, GFI1, C6orf62, JMJD1C, ZRANB2, PAXBP1, ATRX, OLA1P3, KNTC1, ALG10B, ORC3, UBE3A, G2E3, HP1BP3, USP34, MDN1, ZNF43, DCLRE1C,
REL, PSMD10P1, RBPJ, NSUN5P1, FNTA, RNF19A, TMEM45A, TMEM106B, LRIG2, ANKAR, RFX7, TCERG1, TAOK1, ZNF555, CBX5, RP11-819M15.2, RESF1, UTRN, NR2C2, TIA1, CROT, RP11-437B10.1, UBXN7, MEX3C, ZKSCAN8,
CPLANE1, AL023806.1, CHD1, PAPOLG, ZNF37BP, TTC14, BTAF1, CFAP69, SFT2D2, THADA, PTAR1, RAD52, RP11-420K10.1, SLFN12L, GOLGA8A, HAPSTR1, GPBP1, ZBED5, FBXO11, AKAP13, GCC2, SECISBP2L, USP15, MMAA, RRN3P1,
KANSL1L, RFTN2, BOD1L1, TET2, ZNF224, SDHAP2, SBNO1, ROCK1, PCDH11X, TCF4, SMG1P4, NUFIP2, CACUL1, RELCH, RPL23AP23, CHD9, DIP2C-AS1, TEX9, IL16, PRPF38A, AKAP9, SECISBP2, DTWD1, TUT4, MSH3,
SHISA9, BCLAF1, USP32P2, FNBP4, PCNX4, ARID2, TMEM212, ZNF85, DNHD1, UHRF2, ZBTB37, E2F5, ZNF814, KMT2E, ADAMTSL3, SPG11, ELOVL6, PRPF40A, CLASP1, PHIP, UBR5, C18orf54, NIPBL, NKAIN2, PPP1R12A,
PPP4R3B, RP11-619A10.1, RGPD5, TAC1, MARCKS, ZMYM2, SETMAR, ZNF789, DOP1A, MRPS31P5, ENAH, YLPM1, APC, HNRNPDL, RAPGEF6, CXADR, NEMP1, PCNX1, RO60, KCNV1, TIMM23B, NREP, TRIM52, PNISR, ZNF655,
GNAI3, AC092881.1, ZEB2, SUZ12P1, TASOR, RBM26, KDM5A, USF3, GTF2H2C, SEPTIN7, ZSCAN30, ZNF253, ARL17A, MORC4, ZCCHC8, HELB, SPATA6L, ELF2, SMC5, AGO3, C1GALT1P2, ZNF460, SFPQ, TAS2R30, LINC02898
